FAM86B2 (Homo sapiens): relations recorded in curated interaction databases

FAM86B2 interacts with CCT2 (BioGRID) [PMID 23349634]; CCT3 (BioGRID) [PMID 23349634]; CCT4 (BioGRID) [PMID 23349634]; CCT5 (BioGRID) [PMID 23349634]; CCT6A (BioGRID) [PMID 23349634]; CCT6B (BioGRID) [PMID 23349634]; CCT7 (BioGRID) [PMID 23349634]; CCT8 (BioGRID) [PMID 23349634]; EEF2KMT (BioGRID) [PMID 23349634]; TCP1 (BioGRID) [PMID 23349634]; TUBB2A (BioGRID) [PMID 23349634]; TUBB3 (BioGRID) [PMID 23349634]; TUBB4A (BioGRID) [PMID 23349634]; TUBB6 (BioGRID) [PMID 23349634]; UBB (BioGRID) [PMID 23349634]; UBC (BioGRID) [PMID 23349634].